Organism: Homo sapiens
Source: Probes & Drugs

Targets (6):
- HSD17B10 (hydroxysteroid 17-beta dehydrogenase 10): biochemical pActivity 5.5
- TGR: biochemical pActivity 4.85
- SMN1 (survival of motor neuron 1, telomeric): biochemical pActivity 4.45
- FFP: biochemical pActivity 4.85
- MAPT (microtubule associated protein tau): biochemical pActivity 4.53
- HTT (huntingtin): biochemical pActivity 6.5

Compound: PD231520
